# alzheimers

Organism: Homo sapiens
Source: Harmonizome dataset GeneRIF Biological Term Annotations
Set type: biological term
Association: gene-biological term associations from literature-supported statements describing functions of genes
Measurement: association by literature curation

A dementia that results in progressive memory loss, impaired thinking, disorientation, and changes in personality and mood starting in late middle age and leads in advanced cases to a profound decline in cognitive and physical functioning and is marked histologically by the degeneration of brain neurons especially in the cerebral cortex and by the presence of neurofibrillary tangles and plaques containing beta-amyloid. It is characterized by memory lapses, confusion, emotional instability and progressive loss of mental ability.. A progressive, neurodegenerative disease characterized by loss of function and death of nerve cells in several areas of the brain leading to loss of cognitive function such as memory and language.|A degenerative disease of the BRAIN characterized by the insidious onset of DEMENTIA. Impairment of MEMORY, judgment, attention span, and problem solving skills are followed by severe APRAXIAS and a global loss of cognitive abilities. The condition primarily occurs after age 60, and is marked pathologically by severe cortical atrophy and the triad of SENILE PLAQUES; NEUROFIBRILLARY TANGLES; and NEUROPIL THREADS. (From Adams et al., Principles of Neurology, 6th ed, pp1049-57)|A dementia which is an incurable disease of unknown cause, starting in late middle age or in old age, that results in progressive memory loss, impaired thinking, disorientation, and changes in personality and mood, that leads in advanced cases to a profound decline in cognitive and physical functioning, and that is marked histologically by the degeneration of brain neurons especially in the cerebral cortex and by the presence of neurofibrillary tangles and plaques containing beta-amyloid. (Experimental Factor Ontology, EFO_0000249)

Genes (642):
A2M, ABCA1, ABCA2, ABCA7, ABCB1, ABCG1, ABCG2, ABL1, ACE, ACHE, ADAM10, ADAM17, ADAP1, ADORA2A, ADRB1, ADRB2, AGER, AGRN, AKT1, ALAS1, ALDH18A1, ALDH2, ALOX12, ALOX15, ALOX5,
AMIGO2, ANK3, ANPEP, APBA1, APBA2, APBA3, APBB1, APCS, APEX1, APH1A, APOA1, APOC1, APOD, APOE, APP, APPL1, AQP1, AQP4, ARC, ARMS2, ARPP19, ATF4, ATP5F1A, ATP5PD, ATP7B,
ATXN8OS, AVP, BACE1, BACE2, BACH1, BAG1, BAX, BCHE, BDKRB2, BDNF, BECN1, BIN1, BLM, BLMH, BLVRA, BMP6, BSG, C1R, C3, C4A, C5AR1, C5AR2, C9orf72, CACNA1C, CACNA1G,
CACUL1, CALHM1, CAMK2A, CAPN1, CAPN2, CARD8, CARTPT, CASP1, CASP3, CASP4, CASP6, CAST, CAV1, CBS, CCL15, CCL2, CCL3, CCN2, CCNC, CCR5, CD14, CD274, CD2AP, CD33, CD36,
CD40, CD40LG, CDH2, CDK1, CDK5, CDK5R1, CDKN1A, CDKN1B, CDKN2A, CDKN2A-AS1, CDKN2B, CELF1, CELF2, CETP, CFAP410, CFH, CFTR, CHAF1B, CHAT, CHEK1, CHEK2, CHGA, CHGB, CHRFAM7A, CHRM2,
CHRNA3, CHRNA4, CHRNA7, CHRNB2, CIZ1, CKB, CLOCK, CLSTN1, CLU, CNR1, CNR2, CNTNAP2, COL18A1, COL25A1, COMT, CORT, COX10, COX15, COX4I1, CP, CPE, CR1, CREB1, CREM, CRHR1,
CRP, CRYAB, CSF1, CSF2, CSF3, CSNK1D, CST3, CTNNA3, CTNNB1, CTNND2, CTSB, CTSD, CTSL, CTSS, CX3CR1, CXCL8, CXCL9, CXCR2, CYBB, CYP17A1, CYP19A1, CYP2D6, CYP3A4, CYP46A1, CYP7B1,
DAOA, DAPK1, DBH, DBN1, DDIT4, DDX39B, DEFB1, DERL1, DHCR24, DKK1, DKK3, DLG4, DLGAP1, DNM1L, DNM2, DNMBP, DNMT3B, DOCK2, DPYSL2, DRD1, DRD2, DRD3, DRD4, DRD5, DUSP22,
DYRK1A, ECE1, ECE2, EDN1, EGF, EIF2AK2, EIF2AK3, EIF2S1, ELAVL4, ELK1, ENO1, ENO2, EPHA1, ERG, ESR1, ESR2, EXOC3L2, F2, FAAH, FABP3, FAS, FGB, FGF1, FIS1, FKBP1A,
FKBP4, FKBP5, FLOT1, FOLH1, FOXO3, FRK, FSHR, FTMT, FYN, GAB2, GAD1, GAD2, GAL, GAPDH, GFAP, GGA1, GGA3, GH1, GHRL, GLB1, GLRX, GLUL, GNAS, GNB3, GOLM1,
GPC1, GPRASP3, GRIN1, GRIN2A, GRIN2B, GRIN3A, GRIN3B, GRM2, GRM5, GRN, GSK3A, GSK3B, GSN, GSTM1, GSTO1, GSTP1, GSTT1, H3-4, HAMP, HCRT, HECTD2, HEXB, HFE, HK1, HLA-A,
HMGA1, HMGB1, HMGCR, HMOX1, HMOX2, HNMT, HNRNPA1, HNRNPA2B1, HOMER1, HP, HPSE, HRH1, HRH2, HRH3, HRH4, HSD17B10, HSP90AA1, HSPA4, HSPA5, HSPB8, HSPG2, HTR1A, HTR2A, HTR2C, HTR4,
HTR6, HTRA1, HTRA2, IAPP, ICAM1, IDE, IDO1, IGF1, IGF2, IL10, IL12A, IL12B, IL18, IL1A, IL1B, IL1RN, IL3, IL32, IL6, IL6ST, INS, IREB2, IRS1, ITGAM, ITGAV,
ITGB1, ITM2B, ITPKB, ITPR1, ITSN1, KALRN, KAT5, KCNIP3, KCTD2, KIDINS220, KIR2DL5A, KLC1, KLF2, KLK3, KLK6, LCN2, LDLR, LDOC1, LEP, LEPR, LHCGR, LIF, LILRB2, LIPC, LNPEP,
LOC100128226, LOC643387, LOC646506, LOX, LOXL1, LPL, LRP1, LRP2, LRP6, LRP8, LRRC15, LRRK2, LRRTM3, LTF, MADD, MAOA, MAOB, MAP2, MAP2K1, MAP2K2, MAPK1, MAPK14, MAPK3, MAPK8IP1, MAPT,
MBL2, MBP, MEF2A, MELTF, MET, MGAT3, MIF, MIR107, MIR124-1, MIR125A, MIR125B1, MIR132, MIR146A, MIR212, MIR27A, MIR29A, MIR29B1, MME, MMEL1, MMP2, MMP9, MOBP, MS4A4A, MS4A4E, MS4A6A,
MS4A6E, MTHFD1, MTHFD1L, MTHFR, MTNR1A, MTOR, MZF1, NCAM1, NCSTN, NEDD9, NEFL, NEFM, NEWENTRY, NFKB1, NGB, NGF, NGFR, NINJ2, NLRP3, NOS1, NOS2, NOS3, NOTCH1, NOTCH3, NOTCH4,
NPC1, NPEPPS, NPTXR, NPY, NR1H2, NR4A2, NRG1, NTRK1, NTRK2, NTS, OGDH, OGG1, OLR1, OPRD1, OXT, P2RX7, P2RY2, PARK7, PARP1, PAWR, PCDH11X, PCDH11Y, PCK1, PCSK1N, PDCD1,
PDE8B, PDGFA, PDGFB, PDIA5, PDYN, PEMT, PER1, PICALM, PIN1, PITRM1, PLA2G2A, PLA2G4A, PLAT, PLAU, PLD2, PLD3, PLG, PLOD1, PLTP, PLXNA4, PMCH, PNP, POLB, PON1, PON2,
PPARG, PPARGC1A, PPBP, PPID, PPIL2, PPP1R10, PPP3CA, PPP3R1, PRDX6, PRKAB1, PRKCZ, PRKN, PRND, PRNP, PSEN1, PSEN2, PSENEN, PTGDS, PTGER2, PTGES, PTGES3, PTGS1, PTGS2, PTPA, PTPN5,
PURA, QPCT, RAB5A, RAB7A, RACK1, RAF1, RAN, RB1CC1, RCAN1, RELA, RELN, RFC1, RGS4, RHOA, RNF146, RNPEP, RPS6, RPS6KB1, RTN3, RTN4R, RUMY1, RUMY2, RUNX1, RXRA, RYR3,
S100A12, S100A7, S100A9, S100B, SCARB1, SCD, SCG3, SCGN, SEL1L, SEMA3A, SEMA4D, SERPINA1, SERPINA3, SERPINE1, SERPINF1, SERPINI1, SET, SETX, SFPQ, SGMS1, SHBG, SIGMAR1, SIRT2, SIRT3, SLC10A4,
SLC11A2, SLC18A2, SLC1A2, SLC2A3, SLC2A8, SLC30A1, SLC30A10, SLC30A4, SLC30A6, SLC31A1, SLC39A1, SLC40A1, SLC6A3, SLC6A4, SLC8A1, SLC8A2, SLC8A3, SMPD1, SMURF1, SNAP25, SNAP91, SNCA, SNRNP70, SNX12, SOAT1,
SOD1, SOD2, SORCS1, SORL1, SORT1, SOS2, SP1, SP4, SQSTM1, SST, STH, STMN1, STOX1, STUB1, STX8, SYP, SYVN1, TACR2, TARDBP, TBP, TET1, TF, TFAM, TFCP2, TGFB1,
TGFBR2, THRB, TIMP1, TIMP2, TLR2, TLR4, TLR9, TMEM106B, TNF, TNFAIP1, TNFRSF1A, TNFRSF1B, TNFSF10, TOMM40, TP53, TP53BP2, TP73, TPH1, TPH2, TREM1, TREM2, TREML2, TRIP4, TRPC4AP, TSC2,
TTBK1, TTR, TXN, UBB, UBQLN1, UBXN4, UCHL1, VCP, VDAC1, VDR, VEGFA, WT1, WWC1, XBP1, XRCC1, YWHAZ, ZYX
